Organism: Drosophila melanogaster
Source: FlyEnrichr library GO Biological Process GeneRIF Predicted zscore
Set type: genes predicted for the term from their co-expression with genes already linked to it

Genes (12):
BubR1 Cap-D2 Chro Ge-1 hyx Klp61F pav pzg Spc105R Src42A Vang XNP

Gene set: gene looping (GO:0090202)
